Organism: Xenopus laevis
Source: Alliance of Genome Resources disease annotations
Further genes annotated only to more specific terms: 589
Evidence codes: IEA electronic annotation

Associated genes (52):
- nae1.S (NEDD8 activating enzyme E1 subunit 1 S homeolog): implicated via orthology, IEA based on NAE1 (Hsa)
- arcn1.L (archain 1 L homeolog): implicated via orthology, IEA based on ARCN1 (Hsa)
- hnrnph1.L (heterogeneous nuclear ribonucleoprotein H1 L homeolog): implicated via orthology, IEA based on HNRNPH1 (Hsa)
- npr3.S (natriuretic peptide receptor 3 S homeolog): implicated via orthology, IEA based on NPR3 (Hsa)
- hnrnph1.S (heterogeneous nuclear ribonucleoprotein H1 S homeolog): implicated via orthology, IEA based on HNRNPH1 (Hsa)
- fto.L (FTO alpha-ketoglutarate dependent dioxygenase L homeolog): implicated via orthology, IEA based on FTO (Hsa)
- tnfrsf11a.S (tumor necrosis factor receptor superfamily member 11a S homeolog): implicated via orthology, IEA based on TNFRSF11A (Hsa)
- acan.L (aggrecan L homeolog): implicated via orthology, IEA based on ACAN (Hsa)
- smad10.S (SMAD family member 10 S homeolog): implicated via orthology, IEA based on SMAD4 (Hsa)
- pkdcc.S (protein kinase domain containing, cytoplasmic, gene 1 S homeolog): implicated via orthology, IEA based on PKDCC (Hsa)
- hspa9.L (heat shock protein family A (Hsp70) member 9 L homeolog): implicated via orthology, IEA based on HSPA9 (Hsa)
- gh1.L (growth hormone 1 L homeolog): implicated via orthology, IEA based on GH1 (Hsa)
- flnb.L (filamin B L homeolog): implicated via orthology, IEA based on FLNB (Hsa)
- csgalnact1.S (chondroitin sulfate N-acetylgalactosaminyltransferase 1 S homeolog): implicated via orthology, IEA based on CSGALNACT1 (Hsa)
- gnpnat1.L (glucosamine-phosphate N-acetyltransferase 1 L homeolog): implicated via orthology, IEA based on GNPNAT1 (Hsa)
- csgalnact1.L (chondroitin sulfate N-acetylgalactosaminyltransferase 1 L homeolog): implicated via orthology, IEA based on CSGALNACT1 (Hsa)
- smad4.L (SMAD family member 4 L homeolog): implicated via orthology, IEA based on SMAD4 (Hsa)
- lbr.S (lamin B receptor S homeolog): implicated via orthology, IEA based on LBR (Hsa)
- npr3.L (natriuretic peptide receptor 3 L homeolog): implicated via orthology, IEA based on NPR3 (Hsa)
- met.S (MET proto-oncogene, receptor tyrosine kinase S homeolog): implicated via orthology, IEA based on MET (Hsa)
- smad10.L (SMAD family member 10 L homeolog): implicated via orthology, IEA based on SMAD4 (Hsa)
- pkdcc.2.S (protein kinase domain containing, cytoplasmic S homeolog): implicated via orthology, IEA based on PKDCC (Hsa)
- lbr.L (lamin B receptor L homeolog): implicated via orthology, IEA based on LBR (Hsa)
- vdr.S (vitamin D receptor S homeolog): implicated via orthology, IEA based on VDR (Hsa)
- ghr.S (growth hormone receptor S homeolog): implicated via orthology, IEA based on GHR (Hsa)
- gh1.S (growth hormone 1 S homeolog): implicated via orthology, IEA based on GH1 (Hsa)
- gsc.L (goosecoid homeobox L homeolog): implicated via orthology, IEA based on GSC (Hsa)
- nsd1.S (nuclear receptor binding SET domain protein 1 S homeolog): implicated via orthology, IEA based on NSD1 (Hsa)
- met.L (MET proto-oncogene, receptor tyrosine kinase L homeolog): implicated via orthology, IEA based on MET (Hsa)
- nsd1.L (nuclear receptor binding SET domain protein 1 L homeolog): implicated via orthology, IEA based on NSD1 (Hsa)
- mdm2.S (MDM2 proto-oncogene S homeolog): implicated via orthology, IEA based on MDM2 (Hsa)
- pappa2.S (pappalysin 2 S homeolog): implicated via orthology, IEA based on PAPPA2 (Hsa)
- acan.S (aggrecan S homeolog): implicated via orthology, IEA based on ACAN (Hsa)
- vdr.L (vitamin D receptor L homeolog): implicated via orthology, IEA based on VDR (Hsa)
- puf60.L (poly(U) binding splicing factor 60KDa L homeolog): implicated via orthology, IEA based on PUF60 (Hsa)
- ghr.L (growth hormone receptor L homeolog): implicated via orthology, IEA based on GHR (Hsa)
- smad4.S (SMAD family member 4 S homeolog): implicated via orthology, IEA based on SMAD4 (Hsa)
- tnfrsf11a.L (tumor necrosis factor receptor superfamily member 11a L homeolog): implicated via orthology, IEA based on TNFRSF11A (Hsa)
- hspa9.S (heat shock protein family A (Hsp70) member 9 S homeolog): implicated via orthology, IEA based on HSPA9 (Hsa)
- tbce.L (tubulin folding cofactor E L homeolog): implicated via orthology, IEA based on TBCE (Hsa)
- mdm2.L (MDM2 proto-oncogene L homeolog): implicated via orthology, IEA based on MDM2 (Hsa)
- trim37.L (tripartite motif containing 37 L homeolog): implicated via orthology, IEA based on TRIM37 (Hsa)
- igf1.L (insulin like growth factor 1 L homeolog): implicated via orthology, IEA based on IGF1 (Hsa)
- pkdcc.2.L (protein kinase domain containing, cytoplasmic L homeolog): implicated via orthology, IEA based on PKDCC (Hsa)
- trim37.S (tripartite motif containing 37 S homeolog): implicated via orthology, IEA based on TRIM37 (Hsa)
- nae1.L (NEDD8 activating enzyme E1 subunit 1 L homeolog): implicated via orthology, IEA based on NAE1 (Hsa)
- ghsr.L (growth hormone secretagogue receptor L homeolog): implicated via orthology, IEA based on GHSR (Hsa)
- gsc.S (goosecoid homeobox S homeolog): implicated via orthology, IEA based on GSC (Hsa)
- igf1.S (insulin like growth factor 1 S homeolog): implicated via orthology, IEA based on IGF1 (Hsa)
- pappa2.L (pappalysin 2 L homeolog): implicated via orthology, IEA based on PAPPA2 (Hsa)
- ghsr.S (growth hormone secretagogue receptor S homeolog): implicated via orthology, IEA based on GHSR (Hsa)
- pkdcc.L (protein kinase domain containing, cytoplasmic, gene 1 L homeolog): implicated via orthology, IEA based on PKDCC (Hsa)

Disease: bone development disease
A bone disease that results in abnormal growth and development located in bone or located in cartilage.
Identifier: DOID:0080006
Synonyms: bone dysplasia; bone dysplasias; developmental bone disease; developmental bone diseases
Parent terms: is a bone disease; is a Developmental Disease
Child terms with annotated genes: Marshall-Smith syndrome (2); developmental dysplasia of the hip (6); kyphomelic dysplasia (2); craniolenticulosutural dysplasia (2); Miura type epiphyseal chondrodysplasia (2); STAD syndrome (2); FICUS syndrome (2); kyphomelic dysplasia, Itai-Ikegawa type (2); Elsahy-Waters syndrome (2); vitamin D-dependent rickets (8); mandibuloacral dysplasia (4); split hand-foot malformation (6); camptodactyly-tall stature-scoliosis-hearing loss syndrome (2); Lenz-Majewski hyperostotic dwarfism (2); Malan syndrome (2); SHOX-related short stature (2); clubfoot (12); Proteus syndrome (2); Marfan syndrome (20); KBG syndrome (2); dysostosis (202); osteochondrodysplasia (275); nevoid basal cell carcinoma syndrome (8); Acro-Osteolysis (4); Short Stature, Facial Dysmorphism, and Skeletal Anomalies with or without Cardiac Anomalies (2); Gigantism (4); Bent Bone Dysplasia Syndrome (4); Dwarfism (146)
